Relations of Homo sapiens MAPK10 in MSigDB transcription factor motif sets, through Pathway Commons

MAPK10 has its expression controlled by ATF1; ATF2; ATF3; CREB1; FOXA1; FOXF2; FOXJ1; FOXO1; FOXO3; FOXO4; FOXQ1; GFI1; GTF2A1; GTF2A2; HNF4A; IRF1; JUN; LEF1; MAFG; MAZ; MIF; NFE2; NFE2L1; PAX4; RFX1.
MAPK10 has its expression controlled by SP3; STAT4; STAT5A; STAT5B; TCF3; TEAD1; ZEB1; ZIC2; ZIC3.